Organism: Homo sapiens
Source: ChIP-Atlas target genes
Method: ChIP-seq peaks within 1 kb of the transcription start site, averaged over public experiments; at most 1,000 genes are listed

Genes ranked by mean peak score (1000):
USP32 ARFGEF2 SLC33A1 ILF3 SLC25A32 DCAF13 GNB2 SPATC1L UBE2B CDKL3 PLD3 C19orf47 PIP4P1 NDUFS7 OSGEP APEX1 WASHC5 NSMCE2 RC3H2 PICALM WDR74 EMC2 TADA1 ZNF292 MRPL27
EME1 STX16 AURKAIP1 PFDN4 EIF4B SLC35E2B DPP9 VPS33A EFTUD2 DNAAF19 RBM15 LANCL2 POLR2J3 IBA57 NME1-NME2 NME1 RBBP5 CDK4 TRMO DVL2 CHMP4A CCDC59 SMG8 ZNF335 TSPAN4
POLR2L NUF2 SSBP1 BMS1 HEXA KAT5 CACTIN CLTC RTTN ITGB3BP EFCAB7 SLC35B1 RAB5A EFHB SUPV3L1 MCOLN1 TBC1D30 GNS RIMOC1 WASHC2A CCDC124 WDR62 THAP8 CENPN SLC39A13
EEF1A1 ATP6V1G1 TIGD5 REXO1 EEF1D ZNF219 SAE1 CDIPT PAK1IP1 EIF2D C6orf52 PTBP1 RWDD1 NOL8 CENPP TOR1AIP1 CCNT1 DNAJB12 BCAS3 TRIM37 TRUB2 COQ4 PPP5D1P CALM3 H4C11
H4C12 HPS5 GTF2H1 BNIP1 CLPTM1 TNPO2 ATG101 ZBTB45 NDUFB3 HYCC2 RTEL1 IPO13 TIMM13 SCNM1 MRPS23 LYSMD1 RPS26 DOHH ATF7-NPFF ATF7 SIRT4 POLG HACL2 AP1G1 CCAR2
CHMP7 CCDC174 KDM3A PNO1 DHPS H4C15 H4C14 TMED1 TTI2 SFSWAP WASHC2C POLDIP3 MAPKAPK5 GET4 C19orf25 PARP2 RBSN NUDCD3 NOCT SLC35E2A COMMD1 UBC DUS3L LMAN2 EIF3B
STX4 TNPO3 NUDT15 NDUFS3 KBTBD4 BORCS7 LAMTOR1 YY1AP1 DAP3 LIN52 H4C3 CACYBP ALDH6A1 ALG10B FBXW9 BAX BTRC SCRIB COPS4 CSTF2T INO80B H1-2 HDAC4 DHX8 CCNI
CASC3 TMEM259 RFX1 ZNF408 ARHGAP1 ZNF444 SETD1A KCTD9 CDCA2 TMEM222 RPS7 MRPL24 RNPS1 DCP1A ZNF286A VTI1B VDAC2 NR1H3 EIF1AD BANF1 ACP2 WHR1 DXO UBE3B ENDOV
TRIP4 CTDP1 BRWD1 PGLS DPP8 TSNAX C19orf48P TIMM22 SH2B1 FRA10AC1 PIGO PTDSS1 MTERF3 HSPA9 POR FUS UFSP2 MICU2 ZFAND3 UBE2Q1 TMEM248 SREK1IP1 CWC27 MED23 CXXC1
CDK12 PYGO2 LOC101928120 CSDE1 IPO4 COG2 UBAP2L PIH1D2 NKAPD1 LTAP1 ULK4 SBNO1 OVCA2 MVK TFPT PRPF31 TMEM18 PIK3R3 INO80 DYNC2I1 C12orf57 UTP3 SNRPA ACTMAP SUDS3
PSMD6 SOCS5 RSPRY1 PSME3IP1 NAA38 LRRC37A3 CYB5D1 NR6A1 NUP62 IL4I1 DGAT1 ATF5 TBCB POLR2I MTRNR2L2 MRPL40 HIRA TSN SCAND1 ZFYVE26 SNRPE PEX39 GTF2IRD2B MRPL48 FEM1A
ZER1 TBCD POLR3F DZANK1 SARS2 COXFA4 MRPS12 METTL26 PPP6R1 DCAF10 SLC60A2 TBL3 SUPT7L SLC4A1AP NUP85 TBCK CWC25 CCT4 AIMP1 CDC73 SRSF6 POLR3B P4HA1 TSSC4 RGL2
SNX17 EIF2B4 TARDBP INKA2 DDX20 BANP MIGA2 PPIP5K2 GIN1 FRG1 FLCN FEM1B TIMM9 KIAA0586 H2BC5 CEP63 ANAPC13 RPN2 MROH8 TDG SSNA1 ANAPC2 PAFAH2 NELFA OPA1
PDE12 MTBP MRPL13 PGBD2 TMEM260 PROSER3 NFX1 BAG6 DYNLT2 RPS20 ERMARD UQCC4 AQR ADCK5 UFD1 S100A13 LRPPRC CHTOP CDC45 ATAD3A ZBTB40 YTHDF2 U2SURP ZNG1E RAD9A
COX7A2L ADNP TAF15 SNRPB PSMG2 PDAP1 NOL11 CEP76 BUD31 SF3A3 RHBDD3 EWSR1 TOM1L2 DRC3 VPS28 TSC1 GFI1B CTU1 CALM2 STK35 PABPN1 GTF2H4 ZMPSTE24 OGA RPL26
REXO4 ITFG2 TMEM39B SMG5 RRP1 STAM2 RAD51AP1 MRPS15 FERRY3 HEXIM1 C21orf91 BCLAF1 RPLP0 NEURL2 CTSA UQCRH SNRPD1 LRRC41 CENPS-CORT CENPS ATP8A1 ATG16L1 RPL37 RFXANK CYP20A1
CHD1L BORCS8 ZCWPW1 ZCCHC4 UQCRC2 TAF1C RPL29 RPL12 MEPCE LRSAM1 MICOS13 HSD11B1L ZNF461 TTC31 CCDC142 RSAD1 EPC1 GTF2H2C_2 GTF2H2C TMEM242 SRCAP SNAP47 MORC2 LOC730183 JMJD4
H2BC21 H2AC21 H2AC20 DPY19L4 COA6 ANKRD13A USP30 RPL36 COX16 TOMM22 SEC13 PALB2 DCTN5 KLHL12 COPS8 PSMD9 POLR3E HPD ATR UCKL1 PEX3 ADAT2 MEIG1 FAM53C CDC25C
SMG7 MTCH1 CFAP418 ZNF497 VMAC SPNS1 NDUFA11 TATDN3 PRMT3 NSL1 LSR CLPP TRAPPC3 ASPSCR1 THOC3 SDHAF3 METTL9 HAX1 ZNF721 UTP18 PIGG MBTD1 WWOX RPS14 RPL35
PRKCI CCNL1 ARPC5L RPP14 PCIF1 NR1H2 MRPS28 HTD2 DRG2 STARD10 MRPS11 MRPL46 DSTYK DDX18 ARL1 PET117 PARK7 MYL12B KAT14 RNF187 DCP1B SYCE2 DNAJB1 PPFIA3 NUP214
SLC33A2 EIF2S1 C19orf73 ATP9B ATP6V1D THAP1 ZNF133 NCLN LPCAT4 GPR137 USPL1 SLC3A2 PPOX MAN2C1 HMGB1 DTWD2 AP5S1 SCYL3 PMS1 ORMDL1 MTF2 LSG1 CDK5RAP1 TMEM250 NUP205
MRPS18C HELQ EXOSC6 EIF3D RPL21 THAP4 PLEKHG2 PEMT CIART ATG4B AKAP8 ANKRD13D WDPCP MDH1 H2BC8 H2AC8 DFFB CEP104 SLBP SCAMP3 NRAS DNAJC28 C10orf143 PRMT5 DNAJA3
DHX40 CCT2 ADPRS MGRN1 KRABD2 GTF2B ATG7 RNF103-CHMP3 RMND5A NFYC PLAA KEAP1 IFT74 DNAJC16 TEFM RPS29 PPP1R13L POLR1G METTL1 GABPB2 EEF1AKMT3 CSNK2A1 COIL CCDC13 SMN2
SMN1 RPS6KB2 PHF3 PAF1 AARS2 TUBGCP5 PSMD8 LENG1 IPO11 FOS FAM234A YJU2 PPM1D CD320 ATP5MC2 SEPSECS RPS27A RPS12 IQCH INO80C ERCC6L2 ERCC5 CLHC1 AAGAB SH3BP5L
RMND1 HSP90AB1 GALK2 CYB5R4 COPS2 DCPH1 AAAS YARS1 TAF8 SNRPG S100PBP RAD23A LAMP1 GFUS C5orf24 DPH6 RPL5 RANBP9 PRKAR1A NDC80 METTL4 SRSF10 OXNAD1 NAA80 HYAL3
DPH3 DCTN4 PSIP1 LARS2 HAGH FAHD1 VARS1 GABPA CNOT10 ATP5PF TIMM44 PTRHD1 GTPBP10 GORASP2 CENPO ZNF850 TSPOAP1 MIS12 DERL2 TOR2A SF3B5 R3HCC1 NRL KPTN HDAC2
DCAF11 CFAP298-TCP10L CFAP298 SMC3 SLC25A51 NBN FAM174C ALKBH3 NIP7 MOB4 LYRM4 FARS2 COG8 SEC61B QTGAL ALG2 MFN2 RPL7A MED22 PSMD3 MED16 C8orf82 ZDHHC6 VTI1A USP1
PIK3R2 MTIF3 ZNF614 H1-4 FBXO8 CEP44 BZW1 WIZ TMEM258 MOCS3 HIRIP3 GSTA4 FEN1 DRC8 DPM1 ZNF511 TXN2 TUBGCP2 TTLL12 MLEC TCAF2 RPL22 CNOT6 ZNF76 ZCWPW2
NOL12 MAP1LC3B2 HEXIM2 AZI2 ALKBH5 SPACA9 RPS15 LRR1 AK8 ZNF487 PPIL3 NIF3L1 TXNDC17 RITA1 MEMO1 KIAA0753 EMSY DDX54 VTA1 TUFM RPL10A NMBR KCTD5 SWSAP1 SRSF1
EN2 SMARCAL1 SF3B6 FAM228B ZNF438 PES1 NOL7 ECSIT TSEN15 SPAG16 SMARCD2 GTF2H2 FBXO22 ENDOG EIF4A2 ZW10 STAT3 MCRS1 IRF9 ASGR2 ZNF337 MIA3 KLHL18 KIF9 GOLGA3
ARFGAP2 ALG14 SPCS1 PHRF1 PCCB MPHOSPH10 MCEE GLT8D1 WDR83OS WDR83 SRP9 PSMG3 MRTO4 EMC1 CRBN LEMD2 HEATR5A DCT ANKRD39 TSFM TRDMT1 NUDT18 NUCKS1 UBFD1 RPS19
PDE6D NARF IFRD2 EARS2 COPS7B RPL11 RNASEK H2AX ELP6 RIOK2 PRPSAP1 MLST8 MAPK1IP1L SLC39A6 ZNF576 ZNF25 UBXN8 SLC17A5 PPIH IRGQ EIF1 ZNF414 UBQLN1 RBM25 RABL2B
FBXO33 FBXL19 ARMH3 C19orf53 TAF9 RAD17 RAB11A NDST2 ALKBH2 AK6 ZNF274 ZC3H6 SGO1 SELENOH RABIF PKNOX1 MYO9B MRPL53 LZTR1 HAUS8 GBA1 ZSWIM8 PRKCSH ISY1-RAB43 ISY1
ODAD3 APPBP2 LRCH4 FBXO24 RSRP1 HECTD1 EXO1 CHCT1 ZSCAN32 ZNF174 TIPARP RSPH1 PRRG2 NOSIP POFUT4 SNAP29 PI4KA MZF1 FBXW5 C8G VPS26C UCHL3 TEN1 SLX1B SLX1A
RPL27 PCID2 IFT52 CUL4A COQ7 COMMD6 CDK11A BUD13 BOLA2B BOLA2 ATP5MJ AFG1L ACOX1 RBM14-RBM4 RBM14 MTREX LSM5 DHX29 AP5Z1 TMBIM4 TCTN3 SYVN1 SYS1 HACD2 EIF2S2
WDR43 PPCDC NPAS4 ZNF383 ZBTB4 TRAF6 TBC1D17 RAG1 POLR2A MIS18A FAM149B1 ESCO1 ECD IFT38 BRPF1 AKT1S1 SMAD5 PNPLA6 PIGBOS1 PIGB LRIG2 ZNF627 WDR4 USP15 RUVBL1
RABGGTA PSMC3 ZNF773 ZNF420 UBA52 TIGD6 SPHK2 RPL18 PUF60 HMGXB3 EID2 SF3A2 SECISBP2 PPRC1 POLB PLEKHJ1 PIP4K2B METTL8 DCAF17 ZC3HC1 RPP38 PDXDC1 DNAJC9 C1orf159 ZC3H11A
STOML2 CNOT1 SP2 SIRT3 PSMD13 PDF DBF4B SURF6 PSMA1 NCOA5 HSPB6 GTF3C3 DNAJB4 CCL3 TMED2 RXYLT1 MRPL34 KCNAB2 SNTB2 MATCAP2 HEATR1 DDX1 PREPL PAXBP1 DHX16
COMMD9 CDK19 CAMKMT ASF1B RAVER1 PSMC4 HYAL2 ATAD2B WDR53 WDR38 SUCO RPS6 RBM42 FBXO45 ADPGK ZNF687 ZNF2 USF1 QRICH1 NUDT3 MRPL38 KANSL3 ISCA1 DNAJC11 BRIP1
PMVK MRPS31 MRPL20 FIS1 C16orf46 TRMT2A SMARCB1 SCAP RANBP1 PPIL1 NUP188 MLF2 GLYCTK DOLK COMMD4 CCNG2 ADK THBS3 SNRPD3 PRDM1 NVL MTX1 MAT2A GUCD1 CUL2

Factor: ZNF207 (zinc finger protein 207)
